# PMC8474245-mmc1.docx-0-AKT1 AKT1

Organism: Homo sapiens
Source: Enrichr library Rummagene kinases
Set type: gene sets mined from supplementary tables of open-access papers
Resource: https://rummagene.com/

Genes (14):
- AKT2 (AKT serine/threonine kinase 2)
- AKT3 (AKT serine/threonine kinase 3)
- ALK (ALK receptor tyrosine kinase)
- ATM (ATM serine/threonine kinase)
- BRAF (B-Raf proto-oncogene, serine/threonine kinase)
- BRCA1 (BRCA1 DNA repair associated)
- BRCA2 (BRCA2 DNA repair associated)
- CTNNB1 (catenin beta 1)
- DDR2 (discoidin domain receptor tyrosine kinase 2)
- EGFR (epidermal growth factor receptor)
- ERBB2 (erb-b2 receptor tyrosine kinase 2)
- ERBB3 (erb-b2 receptor tyrosine kinase 3)
- ERBB4 (erb-b2 receptor tyrosine kinase 4)
- ESR1 (estrogen receptor 1)

Study: PMC8474245
